amino acid metabolic process
Nakaseomyces glabratus CBS 138, Gene Ontology annotations

The chemical reactions and pathways involving amino acids, carboxylic acids containing one or more amino groups.

Identifier: GO:0006520
Synonyms: cellular amino acid metabolic process; cellular amino acid metabolism
Parent terms: is a primary metabolic process
Child terms with annotated genes: arginine metabolic process (7); glutamate metabolic process (5); amino acid biosynthetic process (35); amino acid catabolic process (7); aromatic amino acid metabolic process (9); branched-chain amino acid metabolic process (5); amino acid activation (34); proteinogenic amino acid metabolic process (47); non-proteinogenic amino acid metabolic process (4)
Aspect: biological process
Evidence codes: IEA electronic annotation

Genes annotated directly: acts upstream of or within, IEA (15):
AAT1, CAGL0B00286g, CAGL0D00176g, CAGL0D01892g, CAGL0H07051g, CAGL0I01342g, CAGL0I10791g, CAGL0J04554g, CAGL0L05676g, GDH2, HOM2, HOM6, ILV1, MET15, THR4

Further genes annotated to more specific terms (85):
CAGL0I08723g, CAGL0C01573g, CAGL0H02585g, CAGL0B03993g, CAGL0D03542g, CAGL0G01364g, CAGL0J00649g, CAGL0A02090g, CAGL0F06501g, TRP1, BAT1, CAGL0K10978g, CAGL0K05665g, CAGL0K11726g, ALA1, CAGL0L08030g, CAGL0G03311g, CAGL0M12188g, CAGL0L04532g, CAGL0F01133g, CAGL0H08602g, CAGL0K03465g, CAGL0I07579g, CAGL0C01947g, CAGL0F00253g,
CAGL0J03124g, SHM1, LYS9, CBF1, HIS1, LYS12, CAGL0J10230g, HIS3, CAGL0J08316g, CAGL0D04026g, CAGL0L12606g, GLT1, CAGL0A01760g, CAGL0H09372g, ARO3, MET13, CAGL0G03091g, CAGL0F08789g, CAGL0M12991g, BAT2, CAGL0K12232g, ARG8, CAR2, HOM3, CAGL0G01606g,
CAGL0I08987g, CAGL0J07062g, CAGL0M08624g, CAGL0J03894g, CAGL0I01276g, CAGL0F06875g, MET6, SER2, CAGL0H05907g, KRS1, LYS21, CAGL0J07744g, CAGL0D06556g, CAGL0H05775g, CAGL0J03652g, GCV1, CAGL0F08459g, CAGL0E04400g, CAGL0L00429g, GLN1, CAGL0M11484g, CAGL0I05104g, FRS2, CAGL0K07788g, CAGL0H05049g,
ARO8, MET12, STR3, CAGL0A02189g, CAGL0A02112g, SHM2, TRX2, CAGL0I09592g, LEU2, CAGL0M04499g
